Hyperlipoproteinemia type 3
Homo sapiens, Enrichr library Rare Diseases AutoRIF ARCHS4 Predictions

Set type: genes associated with a disease
Resource: https://amp.pharm.mssm.edu/geneshot/

Genes (200):
A1BG, A1CF, AADAC, ABCB11, ABCB4, ABCC6, ABCG5, ABCG8, ACAA1, ACOT12, ACOX2, ACSM2A, ACSM2B, ACSM5, ADH1A, ADH1B, ADH1C, ADH4, ADH6, AFM, AGT, AGXT, AGXT2, AKR1C4, ALB,
ALDH2, ALDH4A1, AMBP, AMDHD1, ANG, ANGPTL3, AOX1, APCS, APOA2, APOA5, APOC1, APOC2, APOC3, APOC4-APOC2, APOF, APOH, ARG1, ARHGEF10L, ASGR1, ASGR2, ASL, BAAT, BHMT, BHMT2, C1RL,
C1S, C2, C3, C3P1, C4A, C4B, C4BPA, C5, C6, C8A, C8B, C9, CES1, CFB, CFH, CFHR1, CFHR2, CFHR3, CFHR4, CFHR5, CFI, CPB2, CTSZ, CYP27A1, CYP2A6,
CYP2B6, CYP2C18, CYP2C8, CYP2C9, CYP2D6, CYP2E1, CYP4A11, CYP4A22, CYP4F2, CYP8B1, DPYS, EHHADH, EPHX1, F11, F12, F13B, F2, F5, F7, F9, FCGRT, FCN2, FGA, FGB, FGG,
FGL1, FMO3, FMO5, FTCD, G6PC1, GBP7, GCKR, GJB1, GLYAT, GLYCTK, GNMT, GYS2, H6PD, HAO1, HAO2, HGD, HGFAC, HNF4A, HNMT, HP, HPD, HPN, HPR, HPX, HRG,
HSD17B6, INHBC, ITIH1, ITIH2, ITIH3, ITIH4, KNG1, LRG1, MASP2, MAT1A, MBL2, MLXIPL, MST1, MST1P2, MTND4P20, NAT2, NR1H4, NR1I2, NUCB1, ORM1, ORM2, OTC, PAH, PC, PCK1,
PCK2, PGLYRP2, PLG, PLGLB2, PON1, POR, PROC, PRODH2, RBP4, RBP5, RGN, RP4-608O15.3, RP5-966M1.6, SAA4, SDS, SEC16B, SELENOP, SERPINA1, SERPINA11, SERPINA4, SERPINA7, SERPINC1, SERPIND1, SERPINF2, SERPING1,
SLC10A1, SLC22A1, SLC22A7, SLC25A47, SLC28A1, SLC2A2, SLC38A3, SLCO1B1, SLCO2B1, SULT2A1, TAT, TDO2, TF, TFR2, TMBIM1, TMEM176A, TMPRSS6, TMT1A, UGT1A3, UGT1A4, UGT2B10, UGT2B4, UGT2B7, UROC1, VTN
